GO term: negative regulation of gene expression, epigenetic
Species: Aspergillus nidulans FGSC A4
Database: Gene Ontology annotations
Description: An epigenetic process that silences gene expression at specific genomic regions through chromatin remodeling either by modifying higher order chromatin fiber structure, nucleosomal histones, or the cytosine DNA methylation.
Identifier: GO:0045814
Synonyms: down regulation of gene expression, epigenetic; down-regulation of gene expression, epigenetic; downregulation of gene expression, epigenetic
Parent terms: is a negative regulation of gene expression; is a epigenetic regulation of gene expression
Child terms with annotated genes: heterochromatin formation (45); negative regulation of gene expression via chromosomal CpG island methylation (1)
Aspect: biological process
Evidence codes: IBA biological aspect of ancestor; IDA direct assay; IMP mutant phenotype

Genes annotated directly (4):
- ANIA_01905 (protein hepA): acts upstream of or within, IMP PMID:20132440
- clrD (protein clrD): acts upstream of or within, IMP PMID:20132440
- adaB (chromatin-binding transcription regulator ADA2): acts upstream of or within, IDA PMID:18296621
- ANIA_04229 (uncharacterized protein): involved in, IBA

Further genes annotated to more specific terms (44):
AN10449 AN11873 AN1226 AN7461 ANIA_00226 ANIA_00253 ANIA_00348 ANIA_00808 ANIA_01024 ANIA_01219 ANIA_01504 ANIA_01635 ANIA_02278 ANIA_02973 ANIA_03451 ANIA_03668 ANIA_04239 ANIA_04862 ANIA_05456 ANIA_05640 ANIA_05643 ANIA_05871 ANIA_05992 ANIA_06638 ANIA_06828
ANIA_07246 ANIA_07303 ANIA_09116 ANIA_10043 ANIA_10089 ANIA_10497 aof2 asf1 dot1 esa1 hat1 hdaA htaA htz1 pob3 rpdA skpA spt4 yaf9
